Phenotype: abnormal central nervous system
Species: Xenopus laevis
Database: Xenbase phenotype annotations
Description: Abnormality of central nervous system.
Identifier: XPO:0100031
Synonyms: abnormality of central nervous system

Genes whose perturbation gives this phenotype (3):
- dkk1.S (dickkopf WNT signaling pathway inhibitor 1 S homeolog): mRNA injection PMID:38968117
- hwa.L (huluwa L homeolog): mRNA injection PMID:38968117
- dkk1.L (dickkopf WNT signaling pathway inhibitor 1 L homeolog): mRNA injection PMID:38968117
